GO term: oxaloacetate transport
Species: Dictyostelium discoideum
Database: Gene Ontology annotations
Description: The directed movement of oxaloacetate, the anion of oxobutanedioic acid, into, out of or within a cell, or between cells, by means of some agent such as a transporter or pore.
Identifier: GO:0015729
Parent terms: is a C4-dicarboxylate transport
Child terms with annotated genes: oxaloacetate(2-) transmembrane transport (1)
Aspect: biological process
Evidence codes: IBA biological aspect of ancestor; ISS sequence or structural similarity

Genes annotated directly (2):
- ucpA (mitochondrial substrate carrier family protein): acts upstream of or within, ISS
- ucpC (mitochondrial 2-oxoglutarate/malate carrier protein): involved in, IBA
